Organism: Xenopus laevis
Source: Gene Ontology annotations
Aspect: cellular component
Evidence codes: IEA electronic annotation; ISS sequence or structural similarity

Genes annotated directly (5):
- slc25a46.S (solute carrier family 25 member 46 S homeolog): located in, IEA; ISS
- tigar.S (TP53 induced glycolysis regulatory phosphatase S homeolog): located in, ISS
- mief2.S (mitochondrial elongation factor 2 S homeolog): located in, IEA; ISS
- slc25a46.L (solute carrier family 25 member 46 L homeolog): located in, IEA; ISS
- mapkap1.L (MAPK associated protein 1 L homeolog): is active in, ISS | located in, IEA

Genes annotated directly: located in, IEA (99):
abcb6.L, armc1.L, armc1.S, armc10.L, atad1.L, atad1.S, bax.L, bax.S, bcl2.L, bcl2.S, bcl2l1.S, bid.L, bid.S, cisd1.L, cisd1.S, cnr1.L, cnr1.S, cpt1al.L, cpt1b.L, cyb5r3.L, cyb5r3.S, dnajc11.L, dnm1l.L, dnm1l.S, fis1.L,
gdap1.L, gk.L, gk.S, gpam.L, gpam.S, hadhb.L, hadhb.S, hkdc1.L, hkdc1.S, maoa.L, mapkap1.S, marchf5.S, mff.L, mfn1.L, mfn1.S, mfn2.L, mfn2.S, mgst1.L, mgst3.L, mgst3.S, mief1.S, mief2.L, miga1.L, miga2.L, miga2.S,
mtarc1.S, mtch2.L, mtch2.S, mtfr1l.L, mtfr1l.S, mtor.L, mtx1.S, mtx2.L, mtx2.S, mtx3.L, myoc.L, myoc.S, pgam5.L, pgam5.S, pgrmc1.L, pi4kb.L, qtrt1.S, qtrt2.L, rhot1.L, rhot2.S, rmdn3.L, rps6kb1.L, rps6kb1.S, rtn4ip1.L, samm50.L,
samm50.S, sh3glb1.L, sh3glb1.S, slc44a2.S, snn.L, snn.S, spata18a.L, spata18a.S, spata18b.S, synj2bp.L, synj2bp.S, tafazzin.L, tomm20.S, tomm22.L, tomm40.L, tomm40.S, tomm40l.S, tomm7.L, tomm70.S, vdac1.L, vdac1.S, vdac2.S, vdac3.L, XB5796436.L

Genes annotated directly: located in, ISS; IEA (13):
cisd2.L, cisd2.S, fundc1.S, marchf5.L, mff.S, mul1.L, myo19.S, nme3.L, nme3.S, pld6.S, slc44a1.L, slc44a2.L, star.L

Further genes annotated to more specific terms (1):
tomm6.S

GO term: mitochondrial outer membrane
The outer, i.e. cytoplasm-facing, lipid bilayer of the mitochondrial envelope.
Identifier: GO:0005741
Synonyms: mitochondrion outer membrane; outer mitochondrial membrane; outer mitochondrion membrane
Parent terms: is a mitochondrial membrane; is a organelle outer membrane
Child terms with annotated genes: outer mitochondrial membrane protein complex (7)
